microRNA set: positive regulation of NIK/NF-kappaB signaling (GO:1901224)
Species: Homo sapiens
Database: miEAA, GO Annotations indirect mature

microRNAs (1053):
hsa-miR-548h-5p, hsa-miR-7-1-3p, hsa-miR-1255b-5p, hsa-miR-4775, hsa-miR-7159-5p, hsa-miR-6513-3p, hsa-miR-181b-2-3p, hsa-miR-6086, hsa-miR-4680-3p, hsa-miR-18a-3p, hsa-miR-5093, hsa-miR-518f-5p, hsa-miR-1253, hsa-miR-940, hsa-miR-328-5p, hsa-miR-4652-3p, hsa-miR-130a-3p, hsa-miR-3664-3p, hsa-miR-548ah-3p, hsa-miR-3133, hsa-miR-6835-5p, hsa-miR-4441, hsa-miR-619-3p, hsa-miR-4272, hsa-miR-545-5p,
hsa-miR-548h-3p, hsa-miR-6825-5p, hsa-miR-6768-5p, hsa-miR-19b-3p, hsa-miR-455-5p, hsa-miR-1249-5p, hsa-miR-8054, hsa-miR-517-5p, hsa-miR-8065, hsa-miR-452-5p, hsa-miR-1238-3p, hsa-miR-484, hsa-miR-526b-5p, hsa-miR-676-5p, hsa-miR-362-3p, hsa-miR-4723-5p, hsa-miR-6501-5p, hsa-miR-4531, hsa-miR-555, hsa-miR-557, hsa-miR-522-5p, hsa-miR-377-5p, hsa-miR-6803-5p, hsa-miR-31-5p, hsa-miR-4311,
hsa-miR-630, hsa-miR-3918, hsa-miR-7856-5p, hsa-miR-6133, hsa-miR-26a-5p, hsa-miR-4769-3p, hsa-miR-6791-5p, hsa-miR-520d-3p, hsa-miR-3622b-3p, hsa-miR-4456, hsa-miR-4469, hsa-miR-338-3p, hsa-miR-6883-3p, hsa-miR-6130, hsa-miR-3680-3p, hsa-miR-4723-3p, hsa-miR-4726-3p, hsa-miR-4690-5p, hsa-miR-4638-5p, hsa-miR-1180-5p, hsa-miR-6515-3p, hsa-miR-3126-5p, hsa-miR-219a-5p, hsa-miR-765, hsa-miR-6127,
hsa-miR-486-3p, hsa-miR-548aq-5p, hsa-miR-6508-5p, hsa-miR-411-3p, hsa-miR-574-5p, hsa-miR-7106-5p, hsa-miR-6887-3p, hsa-miR-4279, hsa-miR-4726-5p, hsa-miR-5706, hsa-miR-6881-3p, hsa-miR-5571-5p, hsa-miR-154-5p, hsa-miR-4517, hsa-miR-4797-3p, hsa-miR-6818-5p, hsa-miR-5196-3p, hsa-miR-21-3p, hsa-miR-6782-3p, hsa-miR-361-3p, hsa-miR-548m, hsa-miR-6780a-5p, hsa-miR-6083, hsa-miR-6504-3p, hsa-miR-6802-3p,
hsa-miR-6736-5p, hsa-miR-1-5p, hsa-miR-3161, hsa-miR-5196-5p, hsa-miR-7107-5p, hsa-miR-6885-3p, hsa-miR-193a-3p, hsa-miR-4701-3p, hsa-miR-1912-3p, hsa-miR-485-5p, hsa-miR-4711-3p, hsa-miR-526a-5p, hsa-miR-595, hsa-miR-2115-5p, hsa-miR-34b-3p, hsa-miR-423-3p, hsa-miR-4744, hsa-miR-3612, hsa-miR-877-5p, hsa-miR-4427, hsa-miR-455-3p, hsa-miR-7114-3p, hsa-miR-633, hsa-miR-1468-3p, hsa-miR-301b-5p,
hsa-miR-1307-3p, hsa-miR-146b-5p, hsa-miR-142-3p, hsa-miR-6747-3p, hsa-miR-211-5p, hsa-miR-129-2-3p, hsa-miR-3679-3p, hsa-miR-6864-3p, hsa-miR-4796-3p, hsa-miR-4481, hsa-miR-499a-5p, hsa-miR-548y, hsa-miR-6827-5p, hsa-miR-876-5p, hsa-miR-4524a-5p, hsa-miR-6505-5p, hsa-miR-3609, hsa-miR-6509-3p, hsa-miR-7158-5p, hsa-miR-518a-5p, hsa-miR-3691-3p, hsa-miR-503-5p, hsa-miR-410-3p, hsa-miR-203a-3p, hsa-miR-4436b-5p,
hsa-miR-935, hsa-miR-6873-5p, hsa-miR-507, hsa-miR-764, hsa-miR-4762-3p, hsa-miR-6858-5p, hsa-miR-4722-3p, hsa-miR-4738-3p, hsa-miR-495-5p, hsa-miR-548o-5p, hsa-miR-372-3p, hsa-miR-6742-3p, hsa-miR-5582-3p, hsa-miR-181c-5p, hsa-miR-6756-5p, hsa-miR-2054, hsa-miR-548aj-3p, hsa-miR-6508-3p, hsa-miR-659-3p, hsa-miR-374a-5p, hsa-miR-101-5p, hsa-miR-4533, hsa-miR-665, hsa-miR-6499-3p, hsa-miR-615-5p,
hsa-miR-2467-5p, hsa-miR-7851-3p, hsa-miR-7977, hsa-miR-10b-5p, hsa-miR-6768-3p, hsa-let-7g-3p, hsa-miR-605-5p, hsa-miR-302d-5p, hsa-miR-133b, hsa-miR-6126, hsa-miR-130b-5p, hsa-miR-32-5p, hsa-miR-190a-3p, hsa-miR-4483, hsa-miR-6750-5p, hsa-miR-1224-5p, hsa-miR-367-3p, hsa-miR-3941, hsa-miR-1260a, hsa-miR-548am-5p, hsa-miR-6764-5p, hsa-miR-4520-3p, hsa-miR-6778-5p, hsa-miR-4446-3p, hsa-let-7a-5p,
hsa-miR-3179, hsa-miR-8066, hsa-miR-3167, hsa-miR-205-5p, hsa-miR-6877-5p, hsa-miR-552-5p, hsa-miR-8067, hsa-miR-6511b-3p, hsa-miR-320b, hsa-miR-3691-5p, hsa-miR-6778-3p, hsa-miR-653-3p, hsa-miR-194-5p, hsa-miR-6832-3p, hsa-miR-4308, hsa-miR-4520-2-3p, hsa-miR-3689a-3p, hsa-miR-23a-5p, hsa-miR-132-3p, hsa-miR-619-5p, hsa-miR-4484, hsa-miR-1321, hsa-miR-1207-3p, hsa-miR-22-3p, hsa-miR-889-5p,
hsa-miR-520e-3p, hsa-miR-6853-5p, hsa-miR-548z, hsa-miR-4516, hsa-miR-432-3p, hsa-miR-6836-3p, hsa-miR-223-3p, hsa-miR-4430, hsa-miR-137-3p, hsa-miR-6128, hsa-miR-4748, hsa-miR-625-5p, hsa-miR-181a-5p, hsa-miR-202-5p, hsa-miR-4480, hsa-miR-331-5p, hsa-miR-146b-3p, hsa-miR-4476, hsa-miR-7703, hsa-miR-3191-5p, hsa-miR-548c-3p, hsa-miR-335-5p, hsa-miR-10a-5p, hsa-miR-1250-3p, hsa-miR-4656,
hsa-miR-133a-3p, hsa-miR-1276, hsa-miR-150-5p, hsa-miR-1304-3p, hsa-miR-1252-3p, hsa-miR-5197-3p, hsa-miR-100-5p, hsa-miR-603, hsa-miR-6512-5p, hsa-miR-181b-5p, hsa-miR-5089-5p, hsa-miR-7112-5p, hsa-miR-7154-3p, hsa-miR-204-5p, hsa-miR-513c-3p, hsa-miR-579-3p, hsa-miR-297, hsa-miR-324-3p, hsa-miR-4292, hsa-miR-5696, hsa-miR-106b-3p, hsa-miR-345-5p, hsa-miR-4721, hsa-miR-5692b, hsa-miR-4530,
hsa-miR-6893-5p, hsa-miR-597-5p, hsa-miR-185-5p, hsa-miR-1227-5p, hsa-miR-6870-5p, hsa-miR-1343-5p, hsa-miR-641, hsa-miR-548b-5p, hsa-miR-4447, hsa-miR-548bb-5p, hsa-miR-2278, hsa-miR-4739, hsa-miR-6795-3p, hsa-miR-4729, hsa-miR-129-5p, hsa-miR-3160-3p, hsa-miR-145-5p, hsa-miR-3689b-3p, hsa-miR-6841-5p, hsa-miR-376b-5p, hsa-miR-3614-5p, hsa-miR-3679-5p, hsa-miR-6755-5p, hsa-miR-6721-5p, hsa-miR-3940-3p,
hsa-miR-4695-3p, hsa-miR-4309, hsa-miR-222-3p, hsa-miR-5009-3p, hsa-miR-605-3p, hsa-miR-1827, hsa-miR-4436a, hsa-miR-654-3p, hsa-miR-4713-5p, hsa-miR-1915-3p, hsa-miR-183-5p, hsa-miR-4438, hsa-miR-6509-5p, hsa-miR-5681a, hsa-miR-3177-5p, hsa-miR-532-3p, hsa-miR-4720-3p, hsa-miR-218-5p, hsa-miR-4717-5p, hsa-miR-6892-3p, hsa-miR-4742-3p, hsa-miR-412-3p, hsa-miR-548as-5p, hsa-miR-6760-3p, hsa-miR-17-3p,
hsa-miR-4647, hsa-miR-3689c, hsa-let-7c-3p, hsa-miR-548l, hsa-miR-4323, hsa-miR-143-3p, hsa-miR-6867-3p, hsa-miR-522-3p, hsa-miR-30e-3p, hsa-miR-548e-5p, hsa-miR-1260b, hsa-miR-519d-3p, hsa-miR-4536-5p, hsa-miR-6791-3p, hsa-miR-559, hsa-miR-548ay-5p, hsa-miR-20b-5p, hsa-miR-2861, hsa-miR-4999-3p, hsa-miR-30a-3p, hsa-miR-4271, hsa-miR-6859-3p, hsa-miR-511-5p, hsa-miR-1257, hsa-miR-6880-5p,
hsa-miR-4675, hsa-miR-520g-5p, hsa-miR-944, hsa-miR-20a-5p, hsa-miR-523-5p, hsa-miR-6840-3p, hsa-miR-5010-5p, hsa-miR-3194-3p, hsa-miR-548ap-5p, hsa-miR-193b-3p, hsa-miR-4700-3p, hsa-miR-3120-3p, hsa-miR-7160-5p, hsa-miR-340-5p, hsa-miR-16-5p, hsa-miR-124-3p, hsa-miR-646, hsa-miR-4539, hsa-miR-548q, hsa-miR-1299, hsa-miR-4282, hsa-miR-4258, hsa-miR-6731-5p, hsa-miR-3613-3p, hsa-miR-4428,
hsa-miR-3135b, hsa-miR-302e, hsa-miR-4693-5p, hsa-miR-4763-3p, hsa-miR-208a-3p, hsa-miR-653-5p, hsa-miR-3652, hsa-miR-520h, hsa-miR-513b-3p, hsa-miR-6124, hsa-miR-769-5p, hsa-miR-4519, hsa-miR-1295b-5p, hsa-miR-6875-5p, hsa-miR-6512-3p, hsa-miR-24-3p, hsa-miR-6830-3p, hsa-miR-433-5p, hsa-miR-3614-3p, hsa-miR-186-5p, hsa-miR-513a-3p, hsa-miR-577, hsa-miR-221-3p, hsa-miR-142-5p, hsa-miR-5584-5p,
hsa-miR-4701-5p, hsa-miR-491-5p, hsa-miR-4649-3p, hsa-miR-21-5p, hsa-miR-3672, hsa-miR-6734-3p, hsa-miR-615-3p, hsa-miR-450b-5p, hsa-miR-6507-5p, hsa-miR-3125, hsa-miR-3908, hsa-miR-106a-5p, hsa-miR-421, hsa-miR-508-5p, hsa-miR-363-5p, hsa-miR-423-5p, hsa-miR-4478, hsa-miR-5590-3p, hsa-miR-613, hsa-miR-4695-5p, hsa-miR-548w, hsa-miR-4659b-3p, hsa-miR-379-3p, hsa-miR-197-5p, hsa-miR-3198,
hsa-miR-4756-5p, hsa-miR-519a-3p, hsa-miR-520a-5p, hsa-miR-548p, hsa-miR-125b-5p, hsa-miR-381-3p, hsa-miR-670-3p, hsa-miR-6815-3p, hsa-miR-6745, hsa-miR-6780b-5p, hsa-miR-3915, hsa-miR-3184-5p, hsa-miR-3975, hsa-miR-6842-3p, hsa-miR-548i, hsa-miR-6846-3p, hsa-miR-4653-5p, hsa-let-7a-2-3p, hsa-miR-146a-3p, hsa-miR-520c-3p, hsa-miR-1305, hsa-miR-6085, hsa-miR-519a-5p, hsa-miR-7847-3p, hsa-miR-329-5p,
hsa-miR-337-3p, hsa-miR-4735-5p, hsa-miR-4464, hsa-miR-200a-3p, hsa-miR-4434, hsa-miR-3714, hsa-miR-328-3p, hsa-miR-149-5p, hsa-miR-6500-3p, hsa-miR-4510, hsa-miR-548ae-5p, hsa-miR-1227-3p, hsa-miR-500a-5p, hsa-miR-4763-5p, hsa-miR-3922-5p, hsa-miR-29c-3p, hsa-miR-642b-5p, hsa-miR-5680, hsa-miR-101-3p, hsa-miR-1303, hsa-miR-4493, hsa-miR-624-3p, hsa-miR-4262, hsa-miR-6816-3p, hsa-miR-1233-5p,
hsa-miR-6844, hsa-miR-5698, hsa-miR-5586-5p, hsa-miR-6502-3p, hsa-miR-373-3p, hsa-miR-664b-3p, hsa-miR-15a-3p, hsa-miR-196a-5p, hsa-miR-4665-5p, hsa-miR-3175, hsa-miR-23b-3p, hsa-miR-6766-5p, hsa-miR-302a-3p, hsa-miR-6783-3p, hsa-miR-8081, hsa-miR-590-3p, hsa-miR-1290, hsa-miR-4733-3p, hsa-miR-6741-3p, hsa-miR-513a-5p, hsa-miR-3620-3p, hsa-miR-4300, hsa-miR-4725-3p, hsa-miR-3936, hsa-miR-30e-5p,
hsa-miR-224-3p, hsa-miR-17-5p, hsa-miR-3944-5p, hsa-miR-3605-5p, hsa-miR-9-5p, hsa-miR-215-5p, hsa-miR-92a-2-5p, hsa-miR-4706, hsa-miR-216a-5p, hsa-miR-3152-5p, hsa-miR-4782-5p, hsa-miR-128-1-5p, hsa-miR-103a-3p, hsa-miR-3187-3p, hsa-miR-378j, hsa-miR-6894-5p, hsa-miR-93-5p, hsa-miR-3681-3p, hsa-miR-4768-5p, hsa-miR-561-5p, hsa-miR-6760-5p, hsa-miR-3192-5p, hsa-miR-6878-5p, hsa-miR-8087, hsa-miR-5692c,
hsa-miR-4640-5p, hsa-miR-506-3p, hsa-miR-7114-5p, hsa-miR-539-5p, hsa-miR-548c-5p, hsa-miR-3074-5p, hsa-miR-147a, hsa-miR-4496, hsa-miR-3910, hsa-miR-580-5p, hsa-miR-6780a-3p, hsa-miR-6873-3p, hsa-miR-6856-3p, hsa-miR-6891-5p, hsa-miR-6731-3p, hsa-miR-525-5p, hsa-miR-548ar-5p, hsa-miR-6744-5p, hsa-miR-4753-3p, hsa-miR-548ae-3p, hsa-miR-875-3p, hsa-miR-30b-5p, hsa-miR-567, hsa-miR-6881-5p, hsa-miR-25-3p,
hsa-miR-3667-5p, hsa-miR-192-3p, hsa-miR-524-5p, hsa-miR-1277-5p, hsa-miR-6884-5p, hsa-miR-651-5p, hsa-miR-6814-5p, hsa-miR-596, hsa-miR-4534, hsa-miR-3622b-5p, hsa-miR-3134, hsa-miR-583, hsa-let-7b-5p, hsa-miR-320c, hsa-miR-548at-5p, hsa-miR-4318, hsa-miR-4495, hsa-miR-5693, hsa-miR-626, hsa-miR-3617-5p, hsa-miR-181b-3p, hsa-miR-149-3p, hsa-miR-4477b, hsa-miR-599, hsa-miR-6822-5p,
hsa-miR-1976, hsa-miR-30d-5p, hsa-miR-3127-5p, hsa-miR-4716-5p, hsa-miR-4709-3p, hsa-miR-376c-5p, hsa-miR-6770-5p, hsa-miR-3678-3p, hsa-miR-1296-3p, hsa-miR-548bb-3p, hsa-miR-1252-5p, hsa-miR-4668-3p, hsa-miR-6817-3p, hsa-miR-103b, hsa-miR-4753-5p, hsa-miR-4694-3p, hsa-miR-548j-3p, hsa-miR-7156-3p, hsa-miR-4719, hsa-miR-654-5p, hsa-miR-6834-5p, hsa-miR-3127-3p, hsa-miR-520b-3p, hsa-miR-4307, hsa-miR-330-3p,
hsa-miR-548am-3p, hsa-miR-4764-3p, hsa-miR-200b-3p, hsa-miR-7111-5p, hsa-miR-6838-5p, hsa-miR-181d-5p, hsa-miR-6826-5p, hsa-miR-4777-3p, hsa-miR-4437, hsa-miR-500a-3p, hsa-miR-6839-5p, hsa-miR-3202, hsa-miR-4537, hsa-miR-363-3p, hsa-miR-4774-5p, hsa-miR-329-3p, hsa-miR-518e-5p, hsa-miR-3163, hsa-miR-3121-3p, hsa-miR-8082, hsa-miR-216b-3p, hsa-miR-6759-3p, hsa-miR-548az-3p, hsa-miR-6726-5p, hsa-miR-206,
hsa-miR-6847-5p, hsa-miR-6779-5p, hsa-miR-146a-5p, hsa-miR-4293, hsa-miR-4722-5p, hsa-miR-1251-5p, hsa-miR-93-3p, hsa-miR-143-5p, hsa-miR-548d-3p, hsa-miR-1228-3p, hsa-miR-510-5p, hsa-miR-1275, hsa-miR-512-3p, hsa-miR-4465, hsa-miR-30a-5p, hsa-miR-548ah-5p, hsa-miR-5000-3p, hsa-miR-6506-5p, hsa-miR-4284, hsa-miR-495-3p, hsa-miR-424-5p, hsa-miR-519c-3p, hsa-miR-6859-5p, hsa-miR-3658, hsa-miR-6733-3p,
hsa-miR-6851-5p, hsa-miR-4705, hsa-miR-3162-3p, hsa-miR-6849-3p, hsa-miR-3174, hsa-miR-5704, hsa-miR-7515, hsa-miR-6809-3p, hsa-miR-8057, hsa-miR-4529-5p, hsa-miR-3120-5p, hsa-miR-15a-5p, hsa-miR-5585-5p, hsa-miR-1261, hsa-miR-99a-5p, hsa-miR-19a-3p, hsa-miR-4687-3p, hsa-miR-33a-3p, hsa-miR-6876-5p, hsa-miR-548k, hsa-miR-655-5p, hsa-miR-519b-3p, hsa-miR-424-3p, hsa-miR-551b-5p, hsa-miR-4690-3p,
hsa-miR-3921, hsa-miR-548x-3p, hsa-miR-1207-5p, hsa-miR-6876-3p, hsa-miR-3183, hsa-miR-3606-5p, hsa-miR-5787, hsa-miR-4762-5p, hsa-miR-7111-3p, hsa-miR-3606-3p, hsa-miR-4670-3p, hsa-miR-652-3p, hsa-miR-4728-5p, hsa-miR-548a-5p, hsa-miR-6752-5p, hsa-miR-122-5p, hsa-miR-365a-3p, hsa-miR-651-3p, hsa-miR-4256, hsa-miR-5001-3p, hsa-miR-29a-3p, hsa-miR-3156-3p, hsa-miR-6845-5p, hsa-miR-920, hsa-miR-3170,
hsa-miR-133a-5p, hsa-miR-302b-3p, hsa-miR-4251, hsa-miR-887-3p, hsa-miR-4433b-5p, hsa-miR-3929, hsa-miR-429, hsa-miR-542-5p, hsa-miR-661, hsa-miR-1185-5p, hsa-miR-155-5p, hsa-miR-4433a-3p, hsa-miR-548ad-3p, hsa-miR-938, hsa-miR-6769b-3p, hsa-miR-6883-5p, hsa-miR-6757-5p, hsa-miR-6794-5p, hsa-miR-330-5p, hsa-miR-1247-3p, hsa-miR-526b-3p, hsa-miR-6776-5p, hsa-miR-4749-5p, hsa-miR-922, hsa-miR-1183,
hsa-miR-4443, hsa-miR-885-3p, hsa-miR-4512, hsa-miR-1910-3p, hsa-miR-301a-5p, hsa-miR-5692a, hsa-miR-527, hsa-miR-939-3p, hsa-miR-8084, hsa-miR-548ab, hsa-let-7d-5p, hsa-miR-302d-3p, hsa-miR-548ar-3p, hsa-miR-342-3p, hsa-miR-3688-3p, hsa-miR-3919, hsa-miR-483-3p, hsa-miR-1225-3p, hsa-miR-1255a, hsa-miR-135a-5p, hsa-miR-296-3p, hsa-miR-548e-3p, hsa-miR-1323, hsa-miR-6887-5p, hsa-miR-197-3p,
hsa-miR-4747-5p, hsa-miR-7152-5p, hsa-miR-541-3p, hsa-miR-542-3p, hsa-miR-6792-5p, hsa-miR-4745-3p, hsa-miR-6776-3p, hsa-miR-548au-5p, hsa-miR-1224-3p, hsa-miR-3132, hsa-miR-2355-5p, hsa-miR-6769a-5p, hsa-miR-216a-3p, hsa-miR-520d-5p, hsa-miR-548d-5p, hsa-miR-3180-5p, hsa-miR-4261, hsa-miR-7845-5p, hsa-miR-548g-3p, hsa-miR-4420, hsa-miR-3934-5p, hsa-miR-4758-5p, hsa-miR-520g-3p, hsa-miR-4257, hsa-miR-562,
hsa-miR-186-3p, hsa-miR-6754-3p, hsa-miR-95-5p, hsa-miR-4304, hsa-miR-5579-3p, hsa-miR-5697, hsa-miR-521, hsa-miR-889-3p, hsa-miR-8085, hsa-miR-875-5p, hsa-miR-1251-3p, hsa-miR-548f-3p, hsa-miR-1538, hsa-miR-4674, hsa-miR-4503, hsa-miR-1-3p, hsa-miR-4688, hsa-miR-5189-3p, hsa-miR-4662b, hsa-miR-6890-3p, hsa-miR-4270, hsa-miR-505-3p, hsa-miR-4745-5p, hsa-miR-3667-3p, hsa-miR-6795-5p,
hsa-miR-608, hsa-miR-34a-5p, hsa-miR-135b-5p, hsa-miR-5703, hsa-miR-4731-5p, hsa-miR-545-3p, hsa-miR-1234-3p, hsa-miR-493-5p, hsa-miR-6720-5p, hsa-miR-3689d, hsa-miR-3662, hsa-miR-4651, hsa-miR-3149, hsa-miR-6756-3p, hsa-miR-4743-3p, hsa-miR-301b-3p, hsa-miR-744-5p, hsa-miR-548ak, hsa-miR-98-5p, hsa-miR-331-3p, hsa-miR-6797-5p, hsa-miR-518d-5p, hsa-miR-324-5p, hsa-miR-942-5p, hsa-miR-4504,
hsa-miR-6073, hsa-miR-27a-3p, hsa-miR-3156-5p, hsa-miR-497-5p, hsa-miR-519b-5p, hsa-miR-1304-5p, hsa-miR-6743-5p, hsa-miR-5011-5p, hsa-miR-105-5p, hsa-miR-766-3p, hsa-miR-6796-3p, hsa-miR-7-5p, hsa-miR-498-5p, hsa-let-7i-5p, hsa-miR-6800-3p, hsa-miR-2114-5p, hsa-miR-1273h-5p, hsa-miR-490-5p, hsa-miR-302c-5p, hsa-miR-6751-5p, hsa-miR-6758-5p, hsa-miR-6762-5p, hsa-miR-6785-5p, hsa-miR-4662a-5p, hsa-miR-298,
hsa-miR-192-5p, hsa-miR-30b-3p, hsa-miR-490-3p, hsa-miR-6740-3p, hsa-miR-302c-3p, hsa-miR-8056, hsa-miR-7854-3p, hsa-miR-6890-5p, hsa-miR-6763-5p, hsa-miR-504-3p, hsa-miR-548an, hsa-miR-125a-5p, hsa-miR-592, hsa-miR-31-3p, hsa-miR-877-3p, hsa-miR-187-3p, hsa-miR-6727-3p, hsa-miR-1297, hsa-miR-548n, hsa-miR-1226-3p, hsa-miR-122b-3p, hsa-miR-3646, hsa-miR-380-3p, hsa-miR-6826-3p, hsa-miR-6829-3p,
hsa-miR-892a, hsa-miR-496, hsa-miR-4725-5p, hsa-miR-4797-5p, hsa-miR-3192-3p, hsa-miR-5589-5p, hsa-miR-200b-5p, hsa-miR-1238-5p, hsa-miR-921, hsa-miR-96-5p, hsa-miR-4659a-3p, hsa-miR-4528, hsa-miR-6129, hsa-miR-939-5p, hsa-miR-200c-3p, hsa-miR-4786-5p, hsa-miR-552-3p, hsa-miR-4477a, hsa-miR-933, hsa-miR-103a-2-5p, hsa-miR-3115, hsa-miR-374c-5p, hsa-miR-4487, hsa-miR-586, hsa-miR-6516-5p,
hsa-miR-505-5p, hsa-miR-6742-5p, hsa-miR-148b-3p, hsa-miR-128-2-5p, hsa-miR-27a-5p, hsa-miR-106a-3p, hsa-miR-5583-3p, hsa-miR-574-3p, hsa-miR-1229-5p, hsa-miR-202-3p, hsa-miR-6856-5p, hsa-miR-558, hsa-miR-129-1-3p, hsa-miR-6749-3p, hsa-miR-4779, hsa-miR-339-5p, hsa-miR-3154, hsa-miR-8485, hsa-miR-519c-5p, hsa-miR-7704, hsa-miR-6875-3p, hsa-miR-92a-3p, hsa-miR-26b-5p, hsa-miR-607, hsa-miR-5685,
hsa-miR-6885-5p, hsa-miR-8083, hsa-miR-637, hsa-miR-6754-5p, hsa-miR-7110-3p, hsa-miR-548aq-3p, hsa-miR-3622a-3p, hsa-miR-4639-3p, hsa-miR-195-5p, hsa-miR-590-5p, hsa-miR-5004-3p, hsa-miR-2467-3p, hsa-miR-188-3p, hsa-miR-6077, hsa-miR-182-5p, hsa-miR-30c-5p, hsa-miR-520c-5p, hsa-miR-6511a-3p, hsa-miR-758-3p, hsa-miR-7108-3p, hsa-miR-6867-5p, hsa-miR-548ad-5p, hsa-miR-2276-5p, hsa-miR-4773, hsa-miR-140-5p,
hsa-miR-6855-5p, hsa-miR-411-5p, hsa-miR-6511a-5p, hsa-miR-8055, hsa-miR-23b-5p, hsa-miR-1295b-3p, hsa-miR-3150a-3p, hsa-miR-4698, hsa-miR-6808-5p, hsa-miR-1343-3p, hsa-miR-4750-3p, hsa-miR-196b-3p, hsa-miR-302b-5p, hsa-miR-128-3p, hsa-miR-6852-5p, hsa-miR-5003-3p, hsa-miR-6833-3p, hsa-miR-4768-3p, hsa-miR-650, hsa-miR-199b-5p, hsa-let-7c-5p, hsa-miR-548aw, hsa-miR-8063, hsa-miR-2276-3p, hsa-miR-711,
hsa-miR-4440, hsa-miR-4804-3p, hsa-miR-4433b-3p, hsa-miR-4741, hsa-miR-1236-3p, hsa-miR-3924, hsa-miR-29b-3p, hsa-miR-27b-3p, hsa-miR-30c-2-3p, hsa-miR-6765-5p, hsa-miR-1233-3p, hsa-miR-6793-3p, hsa-miR-520a-3p, hsa-miR-629-3p, hsa-miR-300, hsa-miR-3123, hsa-miR-744-3p, hsa-miR-4766-5p, hsa-miR-655-3p, hsa-miR-4524b-5p, hsa-miR-4789-3p, hsa-miR-6769b-5p, hsa-miR-92b-3p, hsa-miR-4525, hsa-miR-144-3p,
hsa-miR-106b-5p, hsa-miR-15b-5p, hsa-miR-483-5p, hsa-miR-504-5p, hsa-miR-199a-5p, hsa-miR-141-3p, hsa-miR-642a-5p, hsa-miR-6866-5p, hsa-miR-551a, hsa-miR-6807-5p, hsa-miR-548j-5p, hsa-miR-4689, hsa-miR-7109-5p, hsa-miR-591, hsa-miR-4716-3p, hsa-miR-378a-5p, hsa-miR-6748-5p, hsa-miR-7844-5p, hsa-miR-6813-5p, hsa-miR-3173-3p, hsa-miR-4505, hsa-miR-645, hsa-miR-6869-5p, hsa-miR-543, hsa-miR-518c-5p,
hsa-miR-3916, hsa-miR-548av-5p, hsa-miR-23a-3p, hsa-miR-6842-5p, hsa-miR-3188, hsa-miR-1293, hsa-miR-375-3p, hsa-miR-6799-5p, hsa-miR-6507-3p, hsa-miR-193b-5p, hsa-miR-365b-3p, hsa-miR-4752, hsa-miR-125a-3p, hsa-miR-6134, hsa-miR-320a-3p, hsa-miR-1262, hsa-miR-4472, hsa-miR-5591-5p, hsa-miR-7110-5p, hsa-miR-5187-3p, hsa-miR-4426, hsa-miR-766-5p, hsa-miR-7151-3p, hsa-miR-4325, hsa-miR-3650,
hsa-miR-548a-3p, hsa-miR-548ac, hsa-miR-511-3p
